Set: Calcineurin-like phosphoesterase domain, ApaH type
Species: Caenorhabditis elegans
Database: WormEnrichr library InterPro Domains 2019
Set type: genes whose proteins contain a domain or belong to a family

Genes (16):
asm-1, asm-2, asm-3, dbr-1, gsp-1, gsp-2, gsp-3, gsp-4, let-92, mre-11, pef-1, pph-4.1, pph-4.2, pph-5, pph-6, tax-6
